Gene list: Lower limb atrophy
Species: Homo sapiens
Database: Enrichr library DisGeNET
Set type: genes associated with a disease
Resource: https://www.disgenet.org

Genes (11):
ATL1, FGD4, FLNC, GJB1, HSPB1, INF2, KDM5C, LMNA, TCAP, TFG, TPM3
